microRNA set: C19orf44
Species: Homo sapiens
Database: miEAA, NPInter mature

microRNAs (29):
- hsa-miR-335-3p
- hsa-miR-665
- hsa-miR-935
- hsa-miR-193b-3p
- hsa-miR-3184-5p
- hsa-miR-557
- hsa-miR-890
- hsa-miR-3136-5p
- hsa-miR-200b-3p
- hsa-miR-938
- hsa-miR-4325
- hsa-miR-3149
- hsa-miR-19b-2-5p
- hsa-miR-200c-3p
- hsa-miR-219a-1-3p
- hsa-miR-4324
- hsa-miR-507
- hsa-miR-601
- hsa-miR-643
- hsa-miR-423-3p
- hsa-miR-328-3p
- hsa-miR-3186-3p
- hsa-miR-125a-3p
- hsa-miR-568
- hsa-miR-382-3p
- hsa-miR-193a-3p
- hsa-miR-19b-1-5p
- hsa-miR-19a-3p
- hsa-miR-429
